Abdominal wall defect
Homo sapiens, DisGeNET, all sources

UMLS: C0238577
Class: Congenital Abnormality

Score 0.1 to 0.3 (1):
STS

Score below 0.1, mostly text-mined (7):
- ADM (adrenomedullin)
- AEBP1 (AE binding protein 1)
- BNC1 (basonuclin zinc finger protein 1)
- CDKN1C (cyclin dependent kinase inhibitor 1C)
- FGF2 (fibroblast growth factor 2)
- KCNQ1OT1 (KCNQ1 opposite strand/antisense transcript 1)
- DSE (dermatan sulfate epimerase)
